Gene list: Preleukemia
Species: Homo sapiens
Database: Enrichr library DisGeNET
Set type: genes associated with a disease
Resource: https://www.disgenet.org

Genes (15):
CBL, CSF2, CXXC5, CYP1B1, EBP, GATA1, HBA1, HBA2, HDAC8, MLLT1, MPL, NRAS, THPO, UBASH3B, XIST
